GO term: FAT10 activating enzyme activity
Species: Bos taurus
Database: Gene Ontology annotations
Description: Catalysis of the activation of the small ubiquitin-related modifier FAT10, through the formation of an ATP-dependent high-energy thiolester bond.
Identifier: GO:0019780
Parent terms: is a ubiquitin-like modifier activating enzyme activity
Aspect: molecular function
Evidence codes: IBA biological aspect of ancestor; IEA electronic annotation

Genes annotated directly (1):
- UBA6 (ubiquitin like modifier activating enzyme 6): enables, IBA; IEA
